Relations of Homo sapiens ZNF518B in curated interaction databases, through Pathway Commons

ZNF518B interacts with CBX1 (IntAct/BioGRID) [PMID 27705803]; CBX3 (IntAct/BioGRID) [PMID 27705803, 33961781, 34079125]; CBX5 (IntAct/BioGRID) [PMID 27705803]; CHCHD4 (BioGRID) [PMID 33961781]; CTBP1 (IntAct) [PMID 35016035]; H2BC21 (BioGRID) [PMID 35271311]; HOXA2 (IntAct) [PMID 35016035]; HOXB2 (IntAct) [PMID 35016035]; IKZF5 (IntAct/BioGRID) [PMID 28514442, 33961781]; KLF15 (IntAct) [PMID 35016035]; S100A2 (BioGRID) [PMID 33961781]; SEC23IP (BioGRID) [PMID 22939629]; SLX4 (BioGRID) [PMID 37071664]; SOX7 (IntAct) [PMID 35016035]; VPS35 (IntAct) [PMID 24980502].